Organism: Drosophila melanogaster
Source: Alliance of Genome Resources disease annotations
Evidence codes: IEA electronic annotation

Associated genes (8):
- CG18301 (uncharacterized protein): implicated via orthology, IEA based on LIPA (Hsa)
- CG31089 (uncharacterized protein): implicated via orthology, IEA based on LIPA (Hsa)
- CG31871 (uncharacterized protein): implicated via orthology, IEA based on LIPA (Hsa)
- CG7329 (uncharacterized protein): implicated via orthology, IEA based on LIPA (Hsa)
- CG8093 (uncharacterized protein): implicated via orthology, IEA based on LIPA (Hsa)
- Lip3 (Lipase 3): implicated via orthology, IEA based on LIPA (Hsa)
- Lip4 (Lipase 4): implicated via orthology, IEA based on LIPA (Hsa)
- Tspo (Translocator protein): implicated via orthology, IEA based on Tspo (Rno)

Disease: cholesterol ester storage disease
A lysosomal acid lipase deficiency characterized by onset in childhood or later of progressive accumulation of cholesteryl esters and triglycerides primarily in the liver and spleen.
Identifier: DOID:14502
Synonyms: cholesteryl ester storage disease; partial cholesterol ester hydrolase deficiency; partial LAL deficiency; partial LIPA deficiency; partial lysosomal acid lipase deficiency
Parent terms: is a lysosomal acid lipase deficiency
